pupal spiracle
Drosophila melanogaster, FlyBase phenotype annotations (phenotypic class, or the anatomical structure affected)

Spiracle of the pupa. Spiracles are present in the anterior five tracheal metameres, but only one of these, the prothoracic spiracle, is functional. It is connected to the tracheal system via a spiracular branch.

Identifier: FBbt:00002996
Parent terms: is a spiracle; part of pupal tracheal system
Child terms with annotated genes: anterior pupal spiracle (14)

Genes whose perturbation gives this phenotype (3):
- Awh (Arrowhead): Awh<unspecified>
- mldr (mulder): mldr<C> PMID:27131785; mldr<B> PMID:27131785
- scu (scully): scu<A> PMID:27131785; scu<D> PMID:27131785; scu<4058> PMID:27131785

Further genes annotated to more specific terms (14):
crc, morgue, Max, Trf2, Atg8a, TP53INP, mir-14, Eip74EF, CycC, Set8, Nuak, Sox14, Cdk8, Kr-h1
